Organism: Schizosaccharomyces pombe
Source: PomBase single-locus phenotype annotations

Genes whose perturbation gives this phenotype (5):
- nrs1 (asparagine--tRNA (Asn) ligase Nrs1): nrs1-hmt1 (unknown, Not assayed or wild type, transcript expression level) PMID:29330317
- sen1 (helicase Sen1): sen1delta (deletion, transcript expression level) PMID:31294478
- lrs1 (leucine--tRNA (Leu) ligase Lrs1): lrs1-hmt (unknown, Not assayed or wild type, transcript expression level) PMID:29330317
- maf1 (RNA polymerase III-inhibiting protein Maf1): maf1-7A (amino_acid_mutation, Not assayed or wild type, quantitative PCR) PMID:31833215
- tor2 (TORC1 serine/threonine protein kinase Tor2): tor2-ts6 (amino_acid_mutation, Not assayed or wild type, transcript expression level) PMID:29330317; tor2-L2048S (amino_acid_mutation, Not assayed or wild type, quantitative PCR) PMID:31833215

Phenotype: decreased pre-tRNA level during vegetative growth
A cell phenotype observed in the vegetative growth phase of the life cycle in which the amount of one or more precursor transfer RNAs (pre-tRNA) measured in a cell is lower than normal. pre-tRNA oncludes any unspliced or incompletely spliced tRNA. Total pre-tRNA or a specific pre-tRNA may be affected.
Identifier: FYPO:0006748
Synonyms: decreased pre-tRNA transcript level during vegetative growth; decreased transfer RNA precursor level during vegetative growth; decreased tRNA primary transcript level during vegetative growth; reduced pre-tRNA level during vegetative growth
Parent terms: is a decreased pre-tRNA or mature level during vegetative growth
